Organism: Gallus gallus
Source: Gene Ontology annotations
Aspect: biological process
Evidence codes: IBA biological aspect of ancestor

Genes annotated directly (1):
- TBR1 (T-box, brain, 1): involved in, IBA

GO term: commitment of neuronal cell to specific neuron type in forebrain
The commitment of neuronal precursor cells to become specialized types of neurons in the forebrain.
Identifier: GO:0021902
Parent terms: is a forebrain neuron fate commitment
